dorsal epidermis primordium
Drosophila melanogaster, Alliance of Genome Resources curated wild-type expression

A(n) primordium that develops into some dorsal apodeme anlage and some oenocyte primordium and some dorsal trunk epidermis primordium and some embryonic leading edge cell primordium and some dorsal sensory complex primordium and some abdominal histoblast anlage. It develops from some dorsal ectoderm.

Identifier: FBbt:00005526
Parent terms: is a developing embryonic structure; is a primordium; is a dorsal ectoderm derivative; part of early extended germ band embryo

Genes expressed here (360):
- 18w (18 wheeler): (embryonic stage 10, RNA in situ); (embryonic stage 9, RNA in situ); 2 more
- aay: (embryonic stage 9, RNA in situ); (embryonic stage 11, RNA in situ); 2 more
- ab: (embryonic stage 12, RNA in situ); (embryonic stage 11, RNA in situ)
- abd-A: (embryonic stage 11, RNA in situ); (embryonic stage 12, RNA in situ)
- Abd-B (Abdominal B): (embryonic stage 12, RNA in situ); (embryonic stage 11, RNA in situ)
- Ack-like: (embryonic stage 11, RNA in situ); (embryonic stage 12, RNA in situ)
- AdamTS-B: (embryonic stage 11, RNA in situ); (embryonic stage 12, RNA in situ)
- Adgf-A: (embryonic stage 11, RNA in situ); (embryonic stage 12, RNA in situ)
- Akap200 (A kinase anchor protein 200): (embryonic stage 11, RNA in situ); (embryonic stage 12, RNA in situ)
- Aldh-III: (embryonic stage 12, RNA in situ); (embryonic stage 11, RNA in situ)
- Alh: (embryonic stage 12, RNA in situ); (embryonic stage 11, RNA in situ)
- Alp1 (Alkaline phosphatase 1): (embryonic stage 11, RNA in situ); (embryonic stage 12, RNA in situ)
- alpha-Spec: (embryonic stage 12, RNA in situ); (embryonic stage 11, RNA in situ)
- alphaCOP: (embryonic stage 11, RNA in situ); (embryonic stage 12, RNA in situ)
- Ama: (embryonic stage 12, RNA in situ); (embryonic stage 11, RNA in situ)
- AnxB11: (embryonic stage 11, RNA in situ); (embryonic stage 12, RNA in situ)
- aos: (embryonic stage 12, RNA in situ); (embryonic stage 11, RNA in situ)
- ap: (embryonic stage 11, RNA in situ); (embryonic stage 12, RNA in situ)
- Aplip1: (embryonic stage 11, RNA in situ); (embryonic stage 12, RNA in situ)
- apt: (embryonic stage 11, RNA in situ); (embryonic stage 12, RNA in situ)
- ara: (embryonic stage 12, RNA in situ); (embryonic stage 11, RNA in situ)
- ASPP: (embryonic stage 12, RNA in situ); (embryonic stage 11, RNA in situ)
- Atet: (embryonic stage 11, RNA in situ); (embryonic stage 12, RNA in situ)
- Awh (Arrowhead): (embryonic stage 11, RNA in situ); (embryonic stage 12, RNA in situ)
- B-H1: (embryonic stage 11, RNA in situ); (embryonic stage 12, RNA in situ)
- B-H2: (embryonic stage 11, RNA in situ); (embryonic stage 12, RNA in situ)
- babos: (embryonic stage 11, RNA in situ); (embryonic stage 12, RNA in situ)
- bai: (embryonic stage 11, RNA in situ); (embryonic stage 12, RNA in situ)
- bbg: (embryonic stage 12, RNA in situ); (embryonic stage 11, RNA in situ)
- beat-IIIc: (embryonic stage 11, RNA in situ); (embryonic stage 12, RNA in situ)
- betaCOP: (embryonic stage 12, RNA in situ); (embryonic stage 11, RNA in situ)
- betaTub56D: (embryonic stage 12, RNA in situ); (embryonic stage 11, RNA in situ)
- BicD: (embryonic stage 12, RNA in situ); (embryonic stage 11, RNA in situ)
- bmm: (embryonic stage 11, RNA in situ); (embryonic stage 12, RNA in situ)
- bnb: (embryonic stage 12, RNA in situ); (embryonic stage 11, RNA in situ)
- bnl: (embryonic stage 11, RNA in situ); (embryonic stage 12, RNA in situ)
- bond: (embryonic stage 12, RNA in situ); (embryonic stage 11, RNA in situ)
- bora: (embryonic stage 11, RNA in situ); (embryonic stage 12, RNA in situ)
- bou (boudin): (embryonic stage 11, RNA in situ); (embryonic stage 12, RNA in situ)
- bowl (brother of odd with entrails limited): (embryonic stage 12, RNA in situ); (embryonic stage 11, RNA in situ)
- brk: (embryonic stage 12, RNA in situ); (embryonic stage 11, RNA in situ)
- Btk: (embryonic stage 12, RNA in situ); (embryonic stage 11, RNA in situ)
- btsz: (embryonic stage 12, RNA in situ); (embryonic stage 11, RNA in situ)
- C15: (embryonic stage 10, RNA in situ); (embryonic stage 12, RNA in situ); 2 more
- CalpA: (embryonic stage 11, RNA in situ); (embryonic stage 12, RNA in situ)
- Calr: (embryonic stage 11, RNA in situ); (embryonic stage 12, RNA in situ); 2 more
- capu: (embryonic stage 12, RNA in situ); (embryonic stage 11, RNA in situ)
- Catsup: (embryonic stage 11, RNA in situ); (embryonic stage 12, RNA in situ)
- caup: (embryonic stage 11, RNA in situ); (embryonic stage 12, RNA in situ)
- Ccdc85 (Ccdc85): (embryonic stage 11, RNA in situ); (embryonic stage 12, RNA in situ)
- Cdk7: (embryonic stage 9, RNA in situ); (embryonic stage 10, RNA in situ)
- CG10479: (embryonic stage 12, RNA in situ); (embryonic stage 11, RNA in situ)
- CG10591: (embryonic stage 12, RNA in situ); (embryonic stage 11, RNA in situ)
- CG10939: (embryonic stage 12, RNA in situ); (embryonic stage 11, RNA in situ)
- CG11069 (uncharacterized protein): (embryonic stage 12, RNA in situ); (embryonic stage 11, RNA in situ)
- CG11275: (embryonic stage 12, RNA in situ); (embryonic stage 11, RNA in situ)
- CG11696: (embryonic stage 11, RNA in situ); (embryonic stage 12, RNA in situ)
- CG12075: (embryonic stage 12, RNA in situ); (embryonic stage 11, RNA in situ)
- CG12581: (embryonic stage 12, RNA in situ); (embryonic stage 11, RNA in situ)
- CG12592: (embryonic stage 11, RNA in situ); (embryonic stage 12, RNA in situ)
- CG1273: (embryonic stage 12, RNA in situ); (embryonic stage 11, RNA in situ)
- CG13300: (embryonic stage 12, RNA in situ); (embryonic stage 11, RNA in situ)
- CG13653 (uncharacterized protein): (embryonic stage 9, RNA in situ); (embryonic stage 10, RNA in situ)
- CG13868: (embryonic stage 11, RNA in situ); (embryonic stage 12, RNA in situ); 2 more
- CG13894: (embryonic stage 11, RNA in situ); (embryonic stage 12, RNA in situ)
- CG14110: (embryonic stage 12, RNA in situ); (embryonic stage 11, RNA in situ)
- CG1440: (embryonic stage 11, RNA in situ); (embryonic stage 12, RNA in situ)
- CG16786: (embryonic stage 11, RNA in situ); (embryonic stage 12, RNA in situ)
- CG17271: (embryonic stage 12, RNA in situ); (embryonic stage 11, RNA in situ)
- CG17321: (embryonic stage 12, RNA in situ); (embryonic stage 11, RNA in situ)
- CG18507 (uncharacterized protein): (embryonic stage 12, RNA in situ); (embryonic stage 11, RNA in situ)
- CG2310: (embryonic stage 11, RNA in situ); (embryonic stage 12, RNA in situ)
- CG2812: (embryonic stage 12, RNA in situ); (embryonic stage 11, RNA in situ)
- CG31121: (embryonic stage 12, RNA in situ); (embryonic stage 11, RNA in situ)
- CG32037: (embryonic stage 11, RNA in situ); (embryonic stage 12, RNA in situ)
- CG32066: (embryonic stage 11, RNA in situ); (embryonic stage 12, RNA in situ)
- CG3625: (embryonic stage 12, RNA in situ); (embryonic stage 11, RNA in situ)
- CG4194: (embryonic stage 12, RNA in situ); (embryonic stage 11, RNA in situ)
- CG42342: (embryonic stage 11, RNA in situ); (embryonic stage 12, RNA in situ)
- CG42507: (embryonic stage 11, RNA in situ); (embryonic stage 12, RNA in situ)
- CG43980: (embryonic stage 12, RNA in situ); (embryonic stage 11, RNA in situ)
- CG4440: (embryonic stage 12, RNA in situ); (embryonic stage 11, RNA in situ)
- CG4455: (embryonic stage 11, RNA in situ); (embryonic stage 12, RNA in situ)
- CG45075: (embryonic stage 12, RNA in situ); (embryonic stage 11, RNA in situ)
- CG5002: (embryonic stage 11, RNA in situ); (embryonic stage 12, RNA in situ)
- CG5885: (embryonic stage 11, RNA in situ); (embryonic stage 12, RNA in situ)
- CG6178: (embryonic stage 12, RNA in situ); (embryonic stage 11, RNA in situ)
- CG6398 (uncharacterized protein): (embryonic stage 12, RNA in situ); (embryonic stage 11, RNA in situ)
- CG6739: (embryonic stage 11, RNA in situ); (embryonic stage 12, RNA in situ)
- CG7296: (embryonic stage 11, RNA in situ); (embryonic stage 12, RNA in situ)
- CG7991: (embryonic stage 12, RNA in situ); (embryonic stage 11, RNA in situ)
- CG8001: (embryonic stage 11, RNA in situ); (embryonic stage 12, RNA in situ)
- CG8034: (embryonic stage 11, RNA in situ); (embryonic stage 12, RNA in situ)
- CG8066: (embryonic stage 11, RNA in situ); (embryonic stage 12, RNA in situ)
- CG8089: (embryonic stage 12, RNA in situ); (embryonic stage 11, RNA in situ)
- CG8249: (embryonic stage 11, RNA in situ); (embryonic stage 12, RNA in situ)
- CG8306: (embryonic stage 12, RNA in situ); (embryonic stage 11, RNA in situ)
- CG8312: (embryonic stage 11, RNA in situ); (embryonic stage 12, RNA in situ)
- CG8788: (embryonic stage 11, RNA in situ); (embryonic stage 12, RNA in situ)
- CG9184: (embryonic stage 12, RNA in situ); (embryonic stage 11, RNA in situ)
- CG9628: (embryonic stage 12, RNA in situ); (embryonic stage 11, RNA in situ)
- chas: (embryonic stage 12, RNA in situ); (embryonic stage 11, RNA in situ)
- chn: (embryonic stage 11, RNA in situ); (embryonic stage 12, RNA in situ)
- chrb: (embryonic stage 11, RNA in situ); (embryonic stage 12, RNA in situ)
- ci (cubitus interruptus): (embryonic stage 10, RNA in situ); (embryonic stage 9, RNA in situ); 2 more
- cold: (embryonic stage 11, RNA in situ); (embryonic stage 12, RNA in situ)
- comm: (embryonic stage 12, RNA in situ); (embryonic stage 11, RNA in situ)
- comm2: (embryonic stage 11, RNA in situ); (embryonic stage 12, RNA in situ)
- Cont: (embryonic stage 11, RNA in situ); (embryonic stage 12, RNA in situ)
- Coop: (embryonic stage 12, RNA in situ); (embryonic stage 11, RNA in situ)
- cora: (embryonic stage 12, RNA in situ); (embryonic stage 11, RNA in situ)
- corto (corto): (embryonic stage 12, RNA in situ); (embryonic stage 11, RNA in situ)
- CrebA: (embryonic stage 12, RNA in situ); (embryonic stage 11, RNA in situ)
- crim: (embryonic stage 11, RNA in situ); (embryonic stage 12, RNA in situ)
- crok: (embryonic stage 12, RNA in situ); (embryonic stage 11, RNA in situ)
- Cul3: (embryonic stage 11, RNA in situ); (embryonic stage 12, RNA in situ)
- CycB: (embryonic stage 12, RNA in situ); (embryonic stage 11, RNA in situ)
- CycE: (embryonic stage 11, RNA in situ); (embryonic stage 12, RNA in situ)
- Cys: (embryonic stage 11, RNA in situ); (embryonic stage 12, RNA in situ)
- Cyt-b5: (embryonic stage 12, RNA in situ); (embryonic stage 11, RNA in situ)
- D19A: (embryonic stage 11, RNA in situ); (embryonic stage 12, RNA in situ)
- DAAM (Dishevelled Associated Activator of Morphogenesis): (embryonic stage 11, RNA in situ); (embryonic stage 12, RNA in situ)
- dachs: (embryonic stage 11, RNA in situ); (embryonic stage 12, RNA in situ)
- dap: (embryonic stage 12, RNA in situ); (embryonic stage 11, RNA in situ)
- Dcp-1: (embryonic stage 12, RNA in situ); (embryonic stage 11, RNA in situ)
- Delta: (embryonic stage 12, RNA in situ); (embryonic stage 11, RNA in situ)
- Dg: (embryonic stage 11, RNA in situ); (embryonic stage 12, RNA in situ)
- DnaJ-1: (embryonic stage 11, RNA in situ); (embryonic stage 12, RNA in situ)
- Doc1: (embryonic stage 11, RNA in situ); (embryonic stage 12, RNA in situ)
- Doc2: (embryonic stage 12, RNA in situ); (embryonic stage 11, RNA in situ)
- Doc3: (embryonic stage 11, RNA in situ); (embryonic stage 12, RNA in situ)
- dpn: (embryonic stage 11, RNA in situ); (embryonic stage 12, RNA in situ)
- drl: (embryonic stage 11, RNA in situ); (embryonic stage 10, RNA in situ); 2 more
- drm: (embryonic stage 12, RNA in situ); (embryonic stage 11, RNA in situ)
- drongo (drongo): (embryonic stage 11, RNA in situ); (embryonic stage 12, RNA in situ)
- E(spl)m2-BFM: (embryonic stage 12, RNA in situ); (embryonic stage 11, RNA in situ)
- E(spl)m3-HLH: (embryonic stage 12, RNA in situ); (embryonic stage 11, RNA in situ)
- E(spl)m5-HLH: (embryonic stage 12, RNA in situ); (embryonic stage 11, RNA in situ)
- E(spl)m7-HLH: (embryonic stage 12, RNA in situ); (embryonic stage 11, RNA in situ)
- E(spl)m8-HLH: (embryonic stage 10, RNA in situ); (embryonic stage 11, RNA in situ); 2 more
- E(spl)mbeta-HLH: (embryonic stage 11, RNA in situ); (embryonic stage 12, RNA in situ)
- E(spl)mdelta-HLH (Enhancer of split mdelta, helix-loop-helix): (embryonic stage 12, RNA in situ); (embryonic stage 11, RNA in situ)
- eca: (embryonic stage 12, RNA in situ); (embryonic stage 11, RNA in situ)
- ed: (embryonic stage 11, RNA in situ); (embryonic stage 9, RNA in situ); 2 more
- egl: (embryonic stage 11, RNA in situ); (embryonic stage 12, RNA in situ)
- eIF4E1: (embryonic stage 12, RNA in situ); (embryonic stage 11, RNA in situ)
- elB: (embryonic stage 12, RNA in situ); (embryonic stage 11, RNA in situ)
- emc: (embryonic stage 11, RNA in situ); (embryonic stage 12, RNA in situ)
- ems (empty spiracles): (embryonic stage 12, RNA in situ); (embryonic stage 9, RNA in situ); 2 more
- en: (embryonic stage 11, RNA in situ); (embryonic stage 12, RNA in situ)
- ERp60: (embryonic stage 12, RNA in situ); (embryonic stage 11, RNA in situ)
- Esp: (embryonic stage 12, RNA in situ); (embryonic stage 11, RNA in situ)
- exd: (embryonic stage 11, RNA in situ); (embryonic stage 12, RNA in situ)
- eya: (embryonic stage 11, RNA in situ); (embryonic stage 12, RNA in situ)
- eyg: (embryonic stage 12, RNA in situ); (embryonic stage 11, RNA in situ)
- Fas3 (Fasciclin 3): (embryonic stage 11, RNA in situ); (embryonic stage 12, RNA in situ)
- fj: (embryonic stage 11, RNA in situ); (embryonic stage 12, RNA in situ)
- Fkbp39: (embryonic stage 12, RNA in situ); (embryonic stage 11, RNA in situ)
- for: (embryonic stage 11, RNA in situ); (embryonic stage 12, RNA in situ)
- foxo: (embryonic stage 12, RNA in situ); (embryonic stage 11, RNA in situ)
- fra: (embryonic stage 11, RNA in situ); (embryonic stage 12, RNA in situ)
- ft: (embryonic stage 11, RNA in situ); (embryonic stage 12, RNA in situ)
- fus: (embryonic stage 11, RNA in situ); (embryonic stage 12, RNA in situ)
- fz2: (embryonic stage 10, RNA in situ); (embryonic stage 12, RNA in situ); 2 more
- Gbs-70E: (embryonic stage 12, RNA in situ); (embryonic stage 11, RNA in situ)
- gce: (embryonic stage 11, RNA in situ); (embryonic stage 12, RNA in situ)
- gcm (glial cells missing): (embryonic stage 12, RNA in situ); (embryonic stage 11, RNA in situ)
- Gfat2: (embryonic stage 11, RNA in situ); (embryonic stage 12, RNA in situ)
- Gli: (embryonic stage 11, RNA in situ); (embryonic stage 12, RNA in situ)
- Glut4EF: (embryonic stage 12, RNA in situ); (embryonic stage 11, RNA in situ)
- Gnpnat: (embryonic stage 12, RNA in situ); (embryonic stage 11, RNA in situ)
- Gp150: (embryonic stage 12, RNA in situ); (embryonic stage 11, RNA in situ)
- grh: (embryonic stage 12, RNA in situ); (embryonic stage 11, RNA in situ)
- grn: (embryonic stage 10, RNA in situ); (embryonic stage 12, RNA in situ); 2 more
- Grp170: (embryonic stage 11, RNA in situ); (embryonic stage 12, RNA in situ)
- H2.0: (embryonic stage 11, RNA in situ); (embryonic stage 12, RNA in situ)
- Hat1: (embryonic stage 11, RNA in situ); (embryonic stage 12, RNA in situ)
- Hayan: (embryonic stage 11, RNA in situ); (embryonic stage 12, RNA in situ)
- Hex-A: (embryonic stage 12, RNA in situ); (embryonic stage 11, RNA in situ)
- His2Av (Histone H2A variant): (embryonic stage 12, RNA in situ); (embryonic stage 11, RNA in situ)
- Hmgcr: (embryonic stage 11, RNA in situ); (embryonic stage 12, RNA in situ)
- Hmu: (embryonic stage 11, RNA in situ); (embryonic stage 12, RNA in situ)
- Hr39: (embryonic stage 12, RNA in situ); (embryonic stage 11, RNA in situ)
- hry: (embryonic stage 12, RNA in situ); (embryonic stage 11, RNA in situ)
- Hs6st: (embryonic stage 11, RNA in situ); (embryonic stage 12, RNA in situ)
- ihog: (embryonic stage 11, RNA in situ); (embryonic stage 12, RNA in situ)
- ImpL2: (embryonic stage 11, RNA in situ); (embryonic stage 12, RNA in situ)
- in: (embryonic stage 11, RNA in situ); (embryonic stage 12, RNA in situ)
- Inx2: (embryonic stage 11, RNA in situ); (embryonic stage 12, RNA in situ)
- Inx3: (embryonic stage 11, RNA in situ); (embryonic stage 12, RNA in situ)
- Ip6k: (embryonic stage 11, RNA in situ); (embryonic stage 12, RNA in situ)
- jbug (jitterbug): (embryonic stage 11, RNA in situ); (embryonic stage 12, RNA in situ)
- jumu (jumeau): (embryonic stage 12, RNA in situ); (embryonic stage 11, RNA in situ)
- kek5: (embryonic stage 12, RNA in situ); (embryonic stage 11, RNA in situ)
- klu (klumpfuss): (embryonic stage 11, RNA in situ); (embryonic stage 12, RNA in situ)
- kmr (kramer): (embryonic stage 11, RNA in situ); (embryonic stage 12, RNA in situ)
- kn: (embryonic stage 11, RNA in situ); (embryonic stage 12, RNA in situ)
- kni: (embryonic stage 9, RNA in situ); (embryonic stage 10, RNA in situ); 2 more
- knrl: (embryonic stage 11, RNA in situ); (embryonic stage 12, RNA in situ)
- Kr-h1: (embryonic stage 12, RNA in situ); (embryonic stage 11, RNA in situ)
- kuk: (embryonic stage 11, RNA in situ); (embryonic stage 12, RNA in situ)
- kune: (embryonic stage 11, RNA in situ); (embryonic stage 12, RNA in situ)
- l(3)05822: (embryonic stage 12, RNA in situ); (embryonic stage 11, RNA in situ)
- l(3)neo38: (embryonic stage 11, RNA in situ); (embryonic stage 12, RNA in situ)
- Lac: (embryonic stage 12, RNA in situ); (embryonic stage 11, RNA in situ)
- LanA: (embryonic stage 11, RNA in situ); (embryonic stage 12, RNA in situ)
- lbl: (embryonic stage 11, RNA in situ); (embryonic stage 12, RNA in situ)
- lin-28: (embryonic stage 12, RNA in situ); (embryonic stage 11, RNA in situ)
- link: (embryonic stage 12, RNA in situ); (embryonic stage 11, RNA in situ)
- lncRNA:roX1: (embryonic stage 11, RNA in situ); (embryonic stage 12, RNA in situ)
- mab-21: (embryonic stage 12, RNA in situ); (embryonic stage 11, RNA in situ)
- Manf: (embryonic stage 12, RNA in situ); (embryonic stage 11, RNA in situ)
- mas (masquerade): (embryonic stage 12, RNA in situ); (embryonic stage 11, RNA in situ)
- Med (Medea): (embryonic stage 11, RNA in situ); (embryonic stage 12, RNA in situ)
- Meltrin (meltrin): (embryonic stage 12, RNA in situ); (embryonic stage 11, RNA in situ)
- MESR3: (embryonic stage 11, RNA in situ); (embryonic stage 12, RNA in situ)
- mew: (embryonic stage 11, RNA in situ); (embryonic stage 12, RNA in situ)
- mey: (embryonic stage 11, RNA in situ); (embryonic stage 12, RNA in situ)
- mgl: (embryonic stage 12, RNA in situ); (embryonic stage 11, RNA in situ)
- Mhcl: (embryonic stage 11, RNA in situ); (embryonic stage 12, RNA in situ)
- mid (midline): (embryonic stage 12, RNA in situ); (embryonic stage 11, RNA in situ)
- Mipp1: (embryonic stage 11, RNA in situ); (embryonic stage 12, RNA in situ)
- mirr: (embryonic stage 12, RNA in situ); (embryonic stage 11, RNA in situ)
- Moe: (embryonic stage 11, RNA in situ); (embryonic stage 12, RNA in situ)
- Msr-110: (embryonic stage 12, RNA in situ); (embryonic stage 11, RNA in situ)
- mwh: (embryonic stage 12, RNA in situ); (embryonic stage 11, RNA in situ)
- Myo31DF: (embryonic stage 12, RNA in situ); (embryonic stage 11, RNA in situ)
- nAChRalpha2: (embryonic stage 12, RNA in situ); (embryonic stage 11, RNA in situ)
- nahoda: (embryonic stage 11, RNA in situ); (embryonic stage 12, RNA in situ)
- nclb: (embryonic stage 12, RNA in situ); (embryonic stage 11, RNA in situ)
- Nek2: (embryonic stage 9, RNA in situ); (embryonic stage 11, RNA in situ); 2 more
- nkd: (embryonic stage 11, RNA in situ); (embryonic stage 12, RNA in situ)
- Npc2b: (embryonic stage 12, RNA in situ); (embryonic stage 11, RNA in situ)
- nrv2: (embryonic stage 11, RNA in situ); (embryonic stage 12, RNA in situ)
- nuf: (embryonic stage 11, RNA in situ); (embryonic stage 12, RNA in situ)
- nvy: (embryonic stage 12, RNA in situ); (embryonic stage 11, RNA in situ)
- nxf2: (embryonic stage 11, RNA in situ); (embryonic stage 12, RNA in situ)
- oaf (out at first): (embryonic stage 9, RNA in situ); (embryonic stage 10, RNA in situ)
- Obp56a: (embryonic stage 12, RNA in situ); (embryonic stage 11, RNA in situ)
- Ocho: (embryonic stage 11, RNA in situ); (embryonic stage 12, RNA in situ)
- odd: (embryonic stage 12, RNA in situ); (embryonic stage 11, RNA in situ)
- ogre: (embryonic stage 11, RNA in situ); (embryonic stage 12, RNA in situ)
- olf413: (embryonic stage 12, RNA in situ); (embryonic stage 11, RNA in situ)
- Oseg4: (embryonic stage 11, RNA in situ); (embryonic stage 12, RNA in situ)
- ovo: (embryonic stage 11, RNA in situ); (embryonic stage 12, RNA in situ)
- Pal1: (embryonic stage 11, RNA in situ); (embryonic stage 12, RNA in situ)
- pasi1: (embryonic stage 11, RNA in situ); (embryonic stage 12, RNA in situ)
- pdgy: (embryonic stage 11, RNA in situ); (embryonic stage 12, RNA in situ)
- Pdi: (embryonic stage 12, RNA in situ); (embryonic stage 11, RNA in situ)
- pdm2: (embryonic stage 12, RNA in situ); (embryonic stage 11, RNA in situ)
- Pdss2: (embryonic stage 12, RNA in situ); (embryonic stage 11, RNA in situ)
- peb: (embryonic stage 11, RNA in situ); (embryonic stage 12, RNA in situ)
- Pfrx (6-phosphofructo-2-kinase): (embryonic stage 12, RNA in situ); (embryonic stage 11, RNA in situ)
- Pgant1: (embryonic stage 11, RNA in situ); (embryonic stage 12, RNA in situ)
- Pgant7: (embryonic stage 12, RNA in situ); (embryonic stage 11, RNA in situ)
- PH4alphaEFB: (embryonic stage 12, RNA in situ); (embryonic stage 11, RNA in situ)
- phyl: (embryonic stage 11, RNA in situ); (embryonic stage 12, RNA in situ)
- Piezo: (embryonic stage 12, RNA in situ); (embryonic stage 11, RNA in situ)
- pnr: (embryonic stage 9, RNA in situ); (embryonic stage 10, RNA in situ); 2 more
- pnt: (embryonic stage 12, RNA in situ); (embryonic stage 11, RNA in situ)
- Ppa: (embryonic stage 12, RNA in situ); (embryonic stage 11, RNA in situ)
- Ptr: (embryonic stage 12, RNA in situ); (embryonic stage 11, RNA in situ)
- pyd: (embryonic stage 11, RNA in situ); (embryonic stage 12, RNA in situ)
- qua: (embryonic stage 11, RNA in situ); (embryonic stage 12, RNA in situ)
- RapGAP1: (embryonic stage 12, RNA in situ); (embryonic stage 11, RNA in situ)
- rau: (embryonic stage 12, RNA in situ); (embryonic stage 11, RNA in situ)
- reb: (embryonic stage 12, RNA in situ); (embryonic stage 11, RNA in situ)
- rho: (embryonic stage 11, RNA in situ); (embryonic stage 12, RNA in situ)
- RhoBTB (Rho-related BTB domain containing): (embryonic stage 11, RNA in situ); (embryonic stage 12, RNA in situ)
- RhoGAP18B: (embryonic stage 11, RNA in situ); (embryonic stage 12, RNA in situ)
- rib: (embryonic stage 12, RNA in situ); (embryonic stage 11, RNA in situ)
- rols: (embryonic stage 11, RNA in situ); (embryonic stage 12, RNA in situ)
- roq: (embryonic stage 11, RNA in situ); (embryonic stage 12, RNA in situ)
- RPA1: (embryonic stage 11, RNA in situ); (embryonic stage 12, RNA in situ)
- Rsod: (embryonic stage 12, RNA in situ); (embryonic stage 11, RNA in situ)
- rump: (embryonic stage 12, RNA in situ); (embryonic stage 11, RNA in situ)
- SAK: (embryonic stage 12, RNA in situ); (embryonic stage 11, RNA in situ)
- sala (spalt-adjacent): (embryonic stage 12, RNA in situ); (embryonic stage 11, RNA in situ)
- salm: (embryonic stage 9, RNA in situ); (embryonic stage 11, RNA in situ); 2 more
- Sarm: (embryonic stage 11, RNA in situ); (embryonic stage 12, RNA in situ)
- scaf: (embryonic stage 11, RNA in situ); (embryonic stage 12, RNA in situ)
- Scr: (embryonic stage 12, RNA in situ); (embryonic stage 11, RNA in situ)
- Sdc: (embryonic stage 11, RNA in situ); (embryonic stage 12, RNA in situ)
- sdt: (embryonic stage 12, RNA in situ); (embryonic stage 11, RNA in situ)
- Sec24CD: (embryonic stage 12, RNA in situ); (embryonic stage 11, RNA in situ)
- Sec61alpha: (embryonic stage 11, RNA in situ); (embryonic stage 12, RNA in situ)
- Sec61beta: (embryonic stage 12, RNA in situ); (embryonic stage 11, RNA in situ)
- Sema2a: (embryonic stage 12, RNA in situ); (embryonic stage 11, RNA in situ)
- Sema5c: (embryonic stage 12, RNA in situ); (embryonic stage 11, RNA in situ)
- Sgsh: (embryonic stage 11, RNA in situ); (embryonic stage 12, RNA in situ)
- shd: (embryonic stage 12, RNA in situ); (embryonic stage 11, RNA in situ)
- shg: (embryonic stage 11, RNA in situ); (embryonic stage 12, RNA in situ)
- shn: (embryonic stage 12, RNA in situ); (embryonic stage 11, RNA in situ)
- Shrm: (embryonic stage 9, RNA in situ); (embryonic stage 10, RNA in situ)
- sinu: (embryonic stage 11, RNA in situ); (embryonic stage 12, RNA in situ)
- Sirup: (embryonic stage 11, RNA in situ); (embryonic stage 12, RNA in situ)
- siz: (embryonic stage 12, RNA in situ); (embryonic stage 11, RNA in situ)
- skd (skuld): (embryonic stage 12, RNA in situ); (embryonic stage 11, RNA in situ)
- SKIP: (embryonic stage 11, RNA in situ); (embryonic stage 12, RNA in situ)
- slmb: (embryonic stage 11, RNA in situ); (embryonic stage 12, RNA in situ)
- slp1: (embryonic stage 11, RNA in situ); (embryonic stage 12, RNA in situ)
- smal (smoke alarm): (embryonic stage 12, RNA in situ); (embryonic stage 11, RNA in situ)
- smash: (embryonic stage 12, RNA in situ); (embryonic stage 11, RNA in situ)
- so: (embryonic stage 11, RNA in situ); (embryonic stage 12, RNA in situ)
- sob: (embryonic stage 11, RNA in situ); (embryonic stage 12, RNA in situ)
- Spase25: (embryonic stage 11, RNA in situ); (embryonic stage 12, RNA in situ)
- spi: (embryonic stage 12, RNA in situ); (embryonic stage 11, RNA in situ)
- Spn42Da: (embryonic stage 12, RNA in situ); (embryonic stage 11, RNA in situ)
- Spn43Aa: (embryonic stage 11, RNA in situ); (embryonic stage 12, RNA in situ)
- SrpRalpha: (embryonic stage 12, RNA in situ); (embryonic stage 11, RNA in situ)
- Start1 (Start1): (embryonic stage 12, RNA in situ); (embryonic stage 11, RNA in situ)
- Stat92E (Signal-transducer and activator of transcription protein at 92E): (embryonic stage 12, RNA in situ); (embryonic stage 10, RNA in situ); 2 more
- stau: (embryonic stage 12, RNA in situ); (embryonic stage 11, RNA in situ)
- step (steppke): (embryonic stage 12, RNA in situ); (embryonic stage 11, RNA in situ)
- Sulf1: (embryonic stage 12, RNA in situ); (embryonic stage 11, RNA in situ)
- sv: (embryonic stage 11, RNA in situ); (embryonic stage 12, RNA in situ)
- Taf13: (embryonic stage 12, RNA in situ); (embryonic stage 11, RNA in situ)
- tkv (thickveins): (embryonic stage 11, RNA in situ); (embryonic stage 12, RNA in situ)
- tld: (embryonic stage 12, RNA in situ); (embryonic stage 11, RNA in situ)
- Tm1: (embryonic stage 11, RNA in situ); (embryonic stage 12, RNA in situ)
- Tmem214: (embryonic stage 11, RNA in situ); (embryonic stage 12, RNA in situ); 2 more
- Toll-6: (embryonic stage 11, RNA in situ); (embryonic stage 12, RNA in situ)
- Toll-7: (embryonic stage 12, RNA in situ); (embryonic stage 11, RNA in situ)
- TP53INP: (embryonic stage 12, RNA in situ); (embryonic stage 11, RNA in situ)
- TppII: (embryonic stage 11, RNA in situ); (embryonic stage 12, RNA in situ)
- TRAM: (embryonic stage 11, RNA in situ); (embryonic stage 12, RNA in situ)
- Treh: (embryonic stage 12, RNA in situ); (embryonic stage 11, RNA in situ)
- Trl: (embryonic stage 12, RNA in situ); (embryonic stage 11, RNA in situ)
- trn: (embryonic stage 11, RNA in situ); (embryonic stage 10, RNA in situ); 2 more
- Tsf2: (embryonic stage 12, RNA in situ); (embryonic stage 11, RNA in situ)
- tsh (teashirt): (embryonic stage 12, RNA in situ); (embryonic stage 11, RNA in situ)
- tsl: (embryonic stage 11, RNA in situ); (embryonic stage 12, RNA in situ)
- Tsp (Thrombospondin): (embryonic stage 11, RNA in situ); (embryonic stage 12, RNA in situ)
- Tsp42Ea: (embryonic stage 12, RNA in situ); (embryonic stage 11, RNA in situ)
- Tsp42Ee: (embryonic stage 12, RNA in situ); (embryonic stage 11, RNA in situ)
- Tsp96F: (embryonic stage 11, RNA in situ); (embryonic stage 12, RNA in situ)
- ttk: (embryonic stage 11, RNA in situ); (embryonic stage 12, RNA in situ)
- tup: (embryonic stage 11, RNA in situ); (embryonic stage 12, RNA in situ)
- tutl: (embryonic stage 11, RNA in situ); (embryonic stage 12, RNA in situ)
- Uba5: (embryonic stage 12, RNA in situ); (embryonic stage 11, RNA in situ)
- Ufl1: (embryonic stage 11, RNA in situ); (embryonic stage 12, RNA in situ)
- ush: (embryonic stage 11, RNA in situ); (embryonic stage 12, RNA in situ)
- vari: (embryonic stage 12, RNA in situ); (embryonic stage 11, RNA in situ)
- Vdup1: (embryonic stage 12, RNA in situ); (embryonic stage 11, RNA in situ)
- Vha100-4: (embryonic stage 11, RNA in situ); (embryonic stage 12, RNA in situ)
- vsg: (embryonic stage 12, RNA in situ); (embryonic stage 11, RNA in situ)
- vvl: (embryonic stage 11, RNA in situ); (embryonic stage 12, RNA in situ)
- wbl: (embryonic stage 12, RNA in situ); (embryonic stage 11, RNA in situ)
- Wdr62: (embryonic stage 11, RNA in situ); (embryonic stage 12, RNA in situ)
- wg: (embryonic stage 11, RNA in situ); (embryonic stage 12, RNA in situ)
- whd: (embryonic stage 11, RNA in situ); (embryonic stage 12, RNA in situ)
- wnd: (embryonic stage 10, RNA in situ); (embryonic stage 9, RNA in situ); 2 more
- Wnt4: (embryonic stage 12, RNA in situ); (embryonic stage 11, RNA in situ)
- wrm1: (embryonic stage 12, RNA in situ); (embryonic stage 11, RNA in situ)
- wrm2: (embryonic stage 12, RNA in situ); (embryonic stage 11, RNA in situ)
- Xbp1: (embryonic stage 11, RNA in situ); (embryonic stage 12, RNA in situ)
- Xrp1: (embryonic stage 12, RNA in situ); (embryonic stage 11, RNA in situ)
- yellow-e3: (embryonic stage 11, RNA in situ); (embryonic stage 12, RNA in situ)
- yin: (embryonic stage 11, RNA in situ); (embryonic stage 12, RNA in situ)
- zld: (embryonic stage 11, RNA in situ); (embryonic stage 12, RNA in situ)
